SPATA7 (Homo sapiens): relations recorded in curated interaction databases

SPATA7 interacts with AHI1 (IntAct) [PMID 29899041]; APP (BioGRID) [PMID 21832049]; ARL10 (BioGRID) [PMID 35844135]; BNIP3L (IntAct/BioGRID) [PMID 24981860]; C1orf21 (BioGRID) [PMID 33961781]; CBX2 (IntAct/BioGRID) [PMID 27705803]; CCNYL1 (BioGRID) [PMID 33961781]; CFAP410 (IntAct/BioGRID) [PMID 27173435]; CYB5R1 (BioGRID) [PMID 31536960]; DCUN1D3 (BioGRID) [PMID 33961781]; EEPD1 (BioGRID) [PMID 33961781]; HSD17B4 (BioGRID) [PMID 31536960]; HSPB1 (IntAct/BioGRID) [PMID 25277244]; KRT17 (BioGRID) [PMID 29859926]; NEK1 (IntAct/BioGRID) [PMID 27173435]; NPHP1 (IntAct) [PMID 29899041]; NPHP4 (IntAct) [PMID 29899041]; NUDT22 (BioGRID) [PMID 33961781]; OGT (IntAct/BioGRID) [PMID 27705803]; PIPSL (BioGRID) [PMID 33961781]; PRDX3 (BioGRID) [PMID 31536960]; PTF1A (BioGRID) [PMID 25355311]; RAF1 (IntAct/BioGRID) [PMID 27173435]; RPGR (IntAct) [PMID 29899041]; RPGRIP1 (IntAct) [PMID 29899041].
SPATA7 interacts with RPGRIP1L (IntAct/BioGRID) [PMID 27173435]; TIPARP (BioGRID) [PMID 35439318]; UCHL1 (BioGRID) [PMID 32120844].
SPATA7 is in a complex with RPGRIP1 (CORUM) [PMID 25398945].